microRNA set: negative regulation of membrane protein ectodomain proteolysis (GO:0051045)
Species: Homo sapiens
Database: miEAA, GO Annotations indirect mature

microRNAs (98):
hsa-let-7c-5p, hsa-let-7e-5p, hsa-miR-1-3p, hsa-miR-103a-3p, hsa-miR-106a-5p, hsa-miR-124-3p, hsa-miR-125a-3p, hsa-miR-126-3p, hsa-miR-1292-5p, hsa-miR-1293, hsa-miR-1294, hsa-miR-135a-5p, hsa-miR-144-5p, hsa-miR-145-5p, hsa-miR-1468-3p, hsa-miR-146a-5p, hsa-miR-148a-3p, hsa-miR-148b-3p, hsa-miR-16-5p, hsa-miR-17-3p, hsa-miR-17-5p, hsa-miR-181a-5p, hsa-miR-181b-5p, hsa-miR-18b-5p, hsa-miR-194-5p,
hsa-miR-19a-3p, hsa-miR-19a-5p, hsa-miR-200c-3p, hsa-miR-205-3p, hsa-miR-20a-5p, hsa-miR-21-5p, hsa-miR-221-3p, hsa-miR-222-3p, hsa-miR-26b-5p, hsa-miR-300, hsa-miR-301a-3p, hsa-miR-30c-2-3p, hsa-miR-3138, hsa-miR-329-3p, hsa-miR-335-5p, hsa-miR-340-5p, hsa-miR-34a-5p, hsa-miR-362-3p, hsa-miR-363-5p, hsa-miR-3688-3p, hsa-miR-377-3p, hsa-miR-377-5p, hsa-miR-3941, hsa-miR-423-5p, hsa-miR-4289,
hsa-miR-429, hsa-miR-432-5p, hsa-miR-4421, hsa-miR-4426, hsa-miR-4471, hsa-miR-4481, hsa-miR-4647, hsa-miR-4662a-5p, hsa-miR-4662b, hsa-miR-4684-5p, hsa-miR-4710, hsa-miR-4731-3p, hsa-miR-4745-5p, hsa-miR-4753-5p, hsa-miR-4801, hsa-miR-503-3p, hsa-miR-506-3p, hsa-miR-5093, hsa-miR-519a-3p, hsa-miR-519c-3p, hsa-miR-519d-3p, hsa-miR-548aj-5p, hsa-miR-548aw, hsa-miR-548f-5p, hsa-miR-548g-5p,
hsa-miR-548x-5p, hsa-miR-5699-3p, hsa-miR-584-3p, hsa-miR-584-5p, hsa-miR-593-3p, hsa-miR-603, hsa-miR-613, hsa-miR-6134, hsa-miR-6507-5p, hsa-miR-6745, hsa-miR-6748-3p, hsa-miR-6768-3p, hsa-miR-6815-5p, hsa-miR-6818-3p, hsa-miR-6865-5p, hsa-miR-6871-5p, hsa-miR-6895-3p, hsa-miR-7854-3p, hsa-miR-8059, hsa-miR-8071, hsa-miR-8485, hsa-miR-96-5p, hsa-miR-98-5p
